# Chlorambucil

Organism: Homo sapiens
Source: Harmonizome dataset CTD Gene-Chemical Interactions
Set type: chemical
Association: gene-chemical associations by manual literature curation
Measurement: association by literature curation

Genes (35):
- ABCB1 (ATP binding cassette subfamily B member 1)
- ABCC1 (ATP binding cassette subfamily C member 1 (ABCC1 blood group))
- ABCC2 (ATP binding cassette subfamily C member 2)
- BAX (BCL2 associated X, apoptosis regulator)
- BCL2 (BCL2 apoptosis regulator)
- BIRC2 (baculoviral IAP repeat containing 2)
- BMP5 (bone morphogenetic protein 5)
- CASP3 (caspase 3)
- CASP8 (caspase 8)
- CDA (cytidine deaminase)
- CDK1 (cyclin dependent kinase 1)
- CDKN1A (cyclin dependent kinase inhibitor 1A)
- DHFR (dihydrofolate reductase)
- EDNRB (endothelin receptor type B)
- FANCC (FA complementation group C)
- FANCG (FA complementation group G)
- GCLC (glutamate-cysteine ligase catalytic subunit)
- GCLM (glutamate-cysteine ligase modifier subunit)
- GSTA1 (glutathione S-transferase alpha 1)
- GSTA3 (glutathione S-transferase alpha 3)
- GSTA5 (glutathione S-transferase alpha 5)
- GSTM1 (glutathione S-transferase mu 1)
- GSTP1 (glutathione S-transferase pi 1)
- H2AX (H2A.X variant histone)
- H4C3 (H4 clustered histone 3)
- IL4 (interleukin 4)
- KEAP1 (kelch like ECH associated protein 1)
- MYC (MYC proto-oncogene, bHLH transcription factor)
- MYO5A (myosin VA)
- NFE2L2 (NFE2 like bZIP transcription factor 2)
- RAD51 (RAD51 recombinase)
- TNFRSF10B (TNF receptor superfamily member 10b)
- TP53 (tumor protein p53)
- TXNRD1 (thioredoxin reductase 1)
- TYRP1 (tyrosinase related protein 1)

Link: http://ctdbase.org/detail.go?type=chem&acc=D002699
